Organism: Homo sapiens
Source: ChEA3, ARCHS4 co-expression library
Content: the 300 genes whose expression follows the factor's most closely across public RNA-seq samples

Co-expressed genes (300):
CHURC1, CEP57L1, AKAP10, TRNT1, LAT, NUP188, PRSS57, TMEM255A, TRAV6, SUMO2P10, WRAP73, FAM30B, SPINK2, FAM30C, HMGB3P5, SAMD9, MRPL39, RPL12P24, ARHGDIB, NFE2, PHYH, IGHJ2P, CD52, TRGV2, ERCC6L2,
DNMT3L, STAG3L3, DNAJC15, SLC39A3, MPL, PRKG2, ZFP36L2, IFITM9P, MRPL16, GNA15, INKA1, NLRP2, NLRP7, ALPG, CALHM2, HNRNPA1P66, LYL1, GMFG, TSPAN32, SLC27A3, VAMP8, TMEM80, EIF4A2P3, TBPL2, RPL9P5,
SDHCP2, THRAP3P1, TALDO1, CD3E, MFNG, OR7M1P, GATA2, OXLD1, TRAPPC6A, METTL17, CD34, PRR13, PEX7, CAT, RAB8A, AVP, SERPINB1, OXT, ASCL2, EGFL7, STING1, ATP5PBP1, KHDC1L, CALHM6, ARPC3P5,
CYTL1, INPP5D, ARAP2, GFI1B, KLRG2, ZSWIM5P2, PYCARD, SUPT4H1, P2RX1, ZFP42, RRP7BP, ADD3, AP1G2, BNIP3P20, EIF5P1, PLD2, IGHJ1P, RRP7A, RAB5CP2, THOC6, HPDL, ECH1, ARHGAP25, FGF4, ADGRG5,
DUSP23, SLC66A3, MACROH2A1, FLI1, SPN, CD74, SAXO4, CSNK1A1P1, SELL, EIF4A2P4, STAG3L1, NHP2, EMID1, CTNNBL1, LIMD2, TMEM131L, PRSS21, IL12RB1, ARL2, TRAV24, RARRES2P2, SIRT7, HLA-T, RAB37, RAC2,
HOXB2, ICAM4, HNRNPA1P55, ADRB3, LRRC75A, SLC25A6, TESPA1, TRBV7-2, IRAG2, ACAP1, GAPDHP14, IRF9, RPS15AP40, TFB1M, CD53, RNF220, ZNF474, ZNF706, FOXI3, FXYD5, MRPL2, SHKBP1, GAPDHP32, SGF29, ARL6IP4,
CD3D, LMO2, QTRT1P1, IL21R, EXOSC5, KLF1, PFN1, STAG3L2, FAM117A, RPS14P8, FES, SIGIRR, LAIR1, CARS1, EAF2, CBFA2T3, NAA38, IGLL1, PIM2, RPS3, ZNF671, ELMO1, PSMB10, NANOGNB, CCL5,
TRBV29OR9-2, SMIM24, GUCY1A1, DUT, PSME1, RPL3, AIF1, IGHJ1, TMED1, ARPC2, CEP104, AGTPBP1, HHEX, UCP2, PSME2P2, REC8, H2BC19P, IQGAP2, C1QTNF4, NHERF1, GATA1, NT5C, RPS6, AVPR1B, PDCL3,
TRGV8, RCSD1, PRDM14, PTPRCAP, NHLRC1, HTR1F, TRIM60, FPGS, TMEM79, GNAT2, STAT5A, GAB3, RBBP4P1, SPSB3, RGL4, REST, RARRES2P1, DPP7, ULK3, DENND2D, ATP5MC2P3, SVOPL, RPL18A, HLA-DRB4, NKX2-3,
MAPKAPK3, SYK, KRT18P41, IDH2, HMGN2P32, TRGV4, LSM7, NAA80, RNFT1P3, TMIGD2, APRT, ICAM3, PRSS41, COMMD7, MRPL34, IL12RB2, DVL2, RPIA, CHST13, HOXA9, ANGPT1, CRYGD, SNRNP40, PIP4K2A, TPST2,
RPS3A, CORO7, RNF130, IRF5, MIF4GD, ATP8B4, BSPRY, BIN2, ACADS, EEF1DP1, SPNS3, GSTK1, RCN1P2, ATP6V0A2, MYCT1, CEP78, RGS19, RHOF, PRIMPOL, GPR152, RBMXL1, ZCWPW2, CPXM1, TAOK3, RASSF1,
TMC8, NAPRT, IL16, MYB, MRTFA, PSMB8, SLC17A9, C1QBP, TRIM14, ASH2L, EEF1A1P14, RSU1, SLC43A3, SPDYE21, EEF1A1P2, TSTD1, CLDN19, EIF1P7, NANOG, HCG4P11, MCM5, BST2, CMTM7, TRIML1, B2M

Transcription factor: ZFP57 (ZFP57 zinc finger protein)
